microRNA: cfa-miR-181d
Species: Canis lupus familiaris
Database: miRDB v6.0
Method: targets predicted by MirTarget, scored from 50 to 100; a score above 80 is most likely real

Predicted targets, score 80 to 90 (145):
PPP3R1, ADGRB3, DMXL2, CRIM1, TAB3, NWD2, PHTF2, SPTLC1, RPS6KB1, UBXN7, CLOCK, SRP9, MYBPC1, RNF169, DCK, KLHL29, LSM8, FSD1L, ADCY9, TCERG1, ST8SIA4, SLC35E1, RAD21, DLG2, RBM26,
SELENOF, MED8, AFTPH, ZBTB41, SEC24C, POLQ, LHX9, PEAK1, GLCE, ATP2B2, PNISR, KLRG1, DHX57, MAMDC2, EXOC6, UBE2D3, ESM1, RNF20, C37H2orf69, MB21D2, RAB11FIP2, PHACTR4, CNTNAP4, LOC485143, OTOGL,
BCL2L13, LMO1, OPA1, XRRA1, DSC1, ZDHHC7, GPD1L, ITGB8, HIC2, LRBA, SLC35F3, KIAA1210, CHMP1B, LAMP2, HOXA1, BHLHE40, SERPINB10, WSB1, CDON, OTUD4, TBPL1, AFG3L2, TNFRSF11B, ZFP36L1, RNF145,
SFMBT1, CA8, GOLGA1, DNASE1L3, SNX31, LOC100686484, NELFA, ZKSCAN5, MIER3, KPNA1, VANGL1, SEC24A, ZBTB4, RUFY3, LOC484341, POLR3B, ATMIN, CDC42BPA, THRB, MFSD6, SOWAHA, NCOA2, B4GALT1, CYSLTR1, NMNAT3,
VPS26A, TSC22D2, B3GNT5, MBOAT1, FBXO34, LRRN1, CNR1, LOC484933, ZFAND5, METAP1, CHKA, PRRC2C, GSTCD, NIPAL4, ARSD, PLCL2, CLASP1, RIN2, LOC480491, CBLB, NTMT2, REPS2, BCL2L11, KPNB1, JAK2,
LOC100682968, SCEL, LOC479185, ZNF655, USP42, LOC481675, PLCXD2, PDXDC1, BTBD3, CPD, ABHD18, AP1G1, SNAP25, SYT16, B4GALT4, FBXO33, PKNOX2, KLF6, LOC100688940, TOM1L1

Predicted targets, score 90 to 100 (78):
ABI3BP ANAPC16 ATP2B1 BAZ2B BCLAF1 C2CD5 CBX7 CDYL CEP20 CHIC1 CLVS1 CREBRF DCBLD2 DDX3X DEPTOR DNAJC13 EEF1E1 EPC2 GBE1 GSKIP HAO1 HIPK3 HSP90B1 HYCC2 IPO8
ITSN2 KIF3B KLF15 KLHL42 LARP4 LOC111089960 LOC119863909 LOC119863934 LOX MIDEAS NEK7 NEXMIF NLN NOTCH2 NOVA1 NUS1 OSBPL3 OSBPL8 PALS1 PAX5 PITPNB PPFIA1 PROX1 PRTG RAD21L1
RALGAPB RBBP7 RLF RNMT SAMHD1 SEMA4G SESN3 SGPP1 SIM1 SIPA1L2 SLAIN2 SLC25A37 SLC4A10 SLITRK1 SPIRE1 SPRY4 SRSF7 TMEM94 TTC39B USP33 WDR82 XPO7 YIPF6 ZBTB43 ZFP36L2
ZIC3 ZNF454 ZNF800

Transcript models since retired from RefSeq, score 80 or more (429):
XM_014110099 XM_005637407 XM_014110757 XM_014107070 XM_005627663 XM_003432745 XM_014111857 XM_014120520 XM_005625371 XM_014114207 XM_014119576 XM_005628642 XM_014110243 XM_005633420 XM_545499 XM_005635054 XM_005619520 XM_014119366 XM_540138 XM_540941 XM_014117387 XM_005620305 XM_005629168 XM_005618053 XM_531937
XM_005633419 XM_005633416 XM_005634019 XM_005639414 XM_014115525 XM_005638541 XM_005639417 XM_003435000 XM_005626930 XM_014118170 XM_005630996 XM_014117998 XM_014117114 XM_014119019 XM_005634283 XM_014115478 XM_005638653 XM_014110752 XM_014110706 XM_005639441 XM_849133 XM_014117612 XM_545567 XM_014110951 XM_005639852
XM_005625370 XM_005621118 XM_542729 XM_014111720 XM_014111041 XM_014106298 XM_014110455 XM_014122527 XM_014115955 XM_005639406 XM_014109221 XM_014110107 XM_014106579 XM_005635185 XM_005626932 XM_014118118 XM_014116671 XM_005628606 XM_005621857 XM_014110283 XM_005634725 XM_544931 XM_005629425 XM_014106590 XM_014110098
XM_014111060 XM_005622295 XM_014106369 XM_014112830 XM_014117069 XM_014121095 XM_014112155 XM_005641187 XM_005629372 XM_014112744 XM_005632338 XM_005615530 XM_005639046 XM_005623010 XM_014107725 XM_014109773 XM_014111596 XM_005641148 XM_005636537 XM_005618654 XM_014119365 XM_014110753 XM_014114251 XM_014111042 XM_014108745
XM_005636618 XM_014108110 XM_014110749 XM_005630995 XM_014122526 XM_014118119 XM_005641189 XM_014119368 XM_014110104 XM_005631704 XM_005629180 XM_844506 XM_005637543 XM_014107950 XM_014111644 XM_014110103 XM_014110450 XM_014117898 XM_014122810 XM_005635051 XM_538441 XM_014111856 XM_003435528 XM_014119810 XM_005639415
XM_014115502 XM_014109378 XM_014111847 XM_005632429 XM_014120281 XM_014119572 XM_014111645 XM_005639439 XM_005621031 XM_546261 XM_014107724 XM_014122399 XM_014107734 XM_005624697 XM_005639418 XM_005621998 XM_014111078 XM_005639412 XM_005621897 XM_014106568 XM_005630424 XM_014112707 XM_005636534 XM_014109223 XM_014108525
XM_005627009 XM_014111993 XM_543973 XM_014112147 XM_005622532 XM_014111988 XM_005635052 XM_014113317 XM_014106367 XM_547151 XM_851068 XM_014122535 XM_014112077 XM_014118015 XM_005615929 XM_014107721 XM_014116297 XM_005619524 XM_014110100 XM_014109225 XM_851357 XM_005617191 XM_014121400 XM_005633418 XM_005628641
XM_014114867 XM_014110095 XM_005639416 XM_005640216 XM_003639531 XM_005637392 XM_005639045 XM_005617188 XM_014109410 XM_014110390 XM_014113316 XM_005636535 XM_014107738 XM_014122112 XM_014110453 XM_014107731 XM_014116720 XM_005638154 XM_014115526 XM_005639410 XM_005627992 XM_014109411 XM_005630329 XM_005617404 XM_537352
XM_534311 XM_538412 XM_014111721 XM_005639044 XM_005628656 XM_014115530 XM_014109189 XM_005634726 XM_014112907 XM_014122532 XM_014119578 XM_005635049 XM_014114868 XM_014112716 XM_005638136 XM_014111065 XM_014119142 XM_014110389 XM_005638646 XM_005633422 XM_014110106 XM_014117832 XM_014110105 XM_014107732 XM_005617189
XM_014106368 XM_005627008 XM_005621117 XM_014121457 XM_014121097 XM_014119119 XM_005618049 XM_014109774 XM_014118601 XM_014111987 XM_014120519 XM_014112149 XM_014112132 XM_014117575 XM_005619523 XM_546000 XM_005640714 XM_005632058 XM_005621032 XM_005619519 XM_014108761 XM_005622620 XM_014119017 XM_014109232 XM_005639759
XM_536535 XM_014116148 XM_005628822 XM_014119990 XM_014116864 XM_005617705 XM_005622971 XM_005640209 XM_014109771 XM_005635055 XM_014115528 XM_014110904 XM_014114985 XM_014114206 XM_005630310 XM_005628655 XM_014111077 XM_849396 XM_003432014 XM_014106587 XM_014119427 XM_014122534 XM_014110101 XM_014116296 XM_003432483
XM_005621856 XM_014114205 XM_005638652 XM_014106586 XM_005636636 XM_005633505 XM_014118014 XM_014110102 XM_005630010 XM_005641188 XM_005637389 XM_005639853 XM_014109885 XM_005636171 XM_014107348 XM_005633506 XM_535503 XM_014119573 XM_005615259 XM_014110916 XM_014109233 XM_014110756 XM_014111991 XM_005630426 XM_005618773
XM_005632426 XM_014119274 XM_003432964 XM_014111703 XM_845564 XM_005638644 XM_005619598 XM_005639411 XM_005628821 XM_014121269 XM_014106588 XM_005619521 XM_014109231 XM_005631982 XM_014114204 XM_014110950 XM_548891 XM_005619522 XM_005618050 XM_005640396 XM_005623518 XM_014110751 XM_005635053 XM_005618058 XM_014118810
XM_014121096 XM_538509 XM_014107730 XM_003434132 XM_005640065 XM_014106589 XM_003435590 XM_005639043 XM_547259 XM_014120280 XM_005632162 XM_535270 XM_014113307 XM_005632428 XM_014119018 XM_014106375 XM_014111989 XM_005639408 XM_014117926 XM_005638651 XM_014117613 XM_014110094 XM_005639575 XM_005629310 XM_014113306
XM_532635 XM_014117619 XM_014110758 XM_005621999 XM_014107071 XM_014117117 XM_014110108 XM_005637005 XM_005639409 XM_014118812 XM_539006 XM_014110755 XM_014112144 XM_014110087 XM_005623424 XM_005622625 XM_005621858 XM_545071 XM_014111722 XM_014106943 XM_014119361 XM_535225 XM_005629173 XM_535289 XM_014112134
XM_014112735 XM_005639405 XM_014110097 XM_014121567 XM_005639419 XM_014110759 XM_005618057 XM_014115625 XM_014113315 XM_014110635 XM_005619039 XM_014113199 XM_005623774 XM_014109224 XM_014118809 XM_005621996 XM_014106376 XM_847511 XM_005636637 XM_005632425 XM_005635021 XM_014112153 XM_005633423 XM_014121566 XM_005641507
XM_005633417 XM_005632159 XM_005618052 XM_014111039 XM_005632163 XM_014110096 XM_014115529 XM_014111992 XM_014117773 XM_005639413 XM_005638649 XM_005638648 XM_005617325 XM_005638474 XM_005638137 XM_005641432 XM_005632339 XM_014106296 XM_014106719 XM_005617190 XM_014114203 XM_014106297 XM_005618816 XM_014112833 XM_005634723
XM_005617187 XM_005629169 XM_005618051 XM_014110754
